# positive regulation of macrophage migration (GO:1905523)

Organism: Rattus norvegicus
Source: miEAA, GO Annotations indirect mature

microRNAs (1):
- rno-miR-34a-3p
